Organism: Candida parapsilosis CDC317
Source: Gene Ontology annotations
Aspect: molecular function
Evidence codes: IEA electronic annotation

Genes annotated directly (2):
- RMT2: enables, IEA
- HMT1: enables, IEA

GO term: protein-arginine N-methyltransferase activity
Catalysis of the reaction: S-adenosyl-L-methionine + (protein)-arginine = S-adenosyl-L-homocysteine + (protein)-N-methyl-arginine.
Identifier: GO:0016274
Synonyms: PRMT activity
Parent terms: is a protein methyltransferase activity; is a arginine N-methyltransferase activity
